Organism: Homo sapiens
Source: Human Phenotype Ontology gene annotations

Genes with this phenotype in their diseases (1):
- SEC61A1 (SEC61 translocon subunit alpha 1): severe congenital neutropenia 11 (OMIM:620674, 1/1)

Phenotype: Increased circulating IgG2 concentration
An abnormally increased concentration of the IgG2 subtype in the blood circulation.
Identifier: HP:0032299
Parent terms: is a Increased circulating IgG subclass concentration
